ATPase-coupled transmembrane transporter activity
Candida parapsilosis CDC317, Gene Ontology annotations

Primary active transporter of a solute across a membrane, via the reaction: ATP + H2O = ADP + phosphate, to directly drive the transport of a substance across a membrane. The transport protein may be transiently phosphorylated (P-type transporters), or not (ABC-type transporters and other families of transporters). Primary active transport occurs up the solute's concentration gradient and is driven by a primary energy source.

Identifier: GO:0042626
Synonyms: ATP-coupled transmembrane transporter activity; ATP-dependent transmembrane transporter activity; ATPase activity, coupled to transmembrane movement of substances
Parent terms: is a primary active transmembrane transporter activity; is a ATP-dependent activity
Child terms with annotated genes: ATPase-coupled monoatomic cation transmembrane transporter activity (14); ATPase-coupled ion transmembrane transporter activity (10); P-type transmembrane transporter activity (2); ABC-type transporter activity (25)
Aspect: molecular function
Evidence codes: IEA electronic annotation

Genes annotated directly: enables, IEA (8):
CDR1, CDR1B, CDR3, CPAR2_405280, CPAR2_600730, CPAR2_603800, CPAR2_700030, SNQ2

Further genes annotated to more specific terms (32):
- ADP1 (putative ATP-dependent permease)
- ATM1 (ATP-binding cassette Fe/S cluster precursor transporter)
- CPAR2_103160 (uncharacterized protein)
- CPAR2_202660 (H(+)-transporting V0 sector ATPase subunit c'')
- CPAR2_205440 (uncharacterized protein)
- CPAR2_205610 (ATP-binding cassette bilirubin transporter)
- CPAR2_206320 (putative acid anhydride hydrolase)
- CPAR2_207430 (uncharacterized protein)
- CPAR2_212610 (H(+)-transporting V0 sector ATPase subunit e)
- CPAR2_503260 (uncharacterized protein)
- CPAR2_600020 (uncharacterized protein)
- CPAR2_703390 (uncharacterized protein)
- CRP1 (Crp1p)
- CUP5 (H(+)-transporting V0 sector ATPase subunit c)
- ENA2 (Na(+)-exporting P-type ATPase)
- HST6 (ATP-binding cassette alpha-factor transporter)
- MDL1 (ATP-binding cassette permease)
- MDL2 (Mdl2p)
- MLT1 (Mlt1p)
- PXA1 (ATP-binding cassette long-chain fatty acid transporter)
- PXA2 (ATP-binding cassette long-chain fatty acid transporter)
- ROA1 (Roa1p)
- SPF1 (ion-transporting P-type ATPase)
- STV1 (Stv1p)
- VMA10 (H(+)-transporting V1 sector ATPase subunit G)
- VMA11 (H(+)-transporting V0 sector ATPase subunit c')
- VMA13 (H(+)-transporting V1 sector ATPase subunit H)
- VMA4 (H(+)-transporting V1 sector ATPase subunit E)
- VMA5 (H(+)-transporting V1 sector ATPase subunit C)
- VMA7 (H(+)-transporting V1 sector ATPase subunit F)
- YCF1 (ATP-binding cassette glutathione S-conjugate transporter)
- YOR1 (ATP-binding cassette transporter)
